GO term: phosphorus-oxygen lyase activity
Species: Sus scrofa
Database: Gene Ontology annotations
Description: Catalysis of the cleavage of a phosphorus-oxygen bond by other means than by hydrolysis or oxidation, or conversely adding a group to a double bond.
Identifier: GO:0016849
Parent terms: is a lyase activity
Child terms with annotated genes: tRNA-intron lyase activity (2); adenylate cyclase activity (11); guanylate cyclase activity (9); ribonuclease A activity (3); ribonuclease T2 activity (1); FAD-AMP lyase (cyclizing) activity (1); cyclic pyranopterin monophosphate synthase activity (1)
Aspect: molecular function
Evidence codes: IEA electronic annotation

Genes annotated directly: enables, IEA (18):
- A0A8W4FHF6
- ADCY1 (adenylate cyclase 1)
- ADCY2 (adenylate cyclase 2)
- ADCY3 (adenylate cyclase 3)
- ADCY4 (adenylate cyclase 4)
- ADCY5 (adenylate cyclase 5)
- ADCY6 (adenylate cyclase 6)
- ADCY7 (adenylate cyclase 7)
- ADCY8 (adenylate cyclase 8)
- ADCY9 (adenylate cyclase 9)
- GUCY1A1 (guanylate cyclase 1 soluble subunit alpha 1)
- GUCY1A2 (guanylate cyclase 1 soluble subunit alpha 2)
- GUCY1B1 (guanylate cyclase 1 soluble subunit beta 1)
- GUCY2C (guanylate cyclase 2C)
- GUCY2D (guanylate cyclase 2D, retinal)
- LOC100625149 (guanylate cyclase soluble subunit beta-2)
- NPR1 (natriuretic peptide receptor 1)
- NPR2 (natriuretic peptide receptor 2)

Further genes annotated to more specific terms (10):
MOCS1, P15466, TKFC, RNASE1, TSEN2, RNASE2, LOC100737927, RNASET2, ADCY10, TSEN34
